Organism: Xenopus laevis
Source: Alliance of Genome Resources disease annotations
Evidence codes: IEA electronic annotation

Associated genes (1):
- grid2.S (glutamate receptor, ionotropic, delta 2 S homeolog): implicated via orthology, IEA based on GRID2 (Hsa)

Disease: autosomal recessive spinocerebellar ataxia 18
An autosomal recessive cerebellar ataxia that is characterized by delayed psychomotor development, severely impaired gait due to cerebellar ataxia, ocular movement abnormalities, and intellectual disability and that has material basis in homozygous mutation in the GRID2 gene on chromosome 4q22.
Identifier: DOID:0080042
Synonyms: SCAR18
Parent terms: is a autosomal recessive cerebellar ataxia
